Gene list: positive regulation of intestinal lipid absorption (GO:1904731)
Species: Caenorhabditis elegans
Database: WormEnrichr library Coexpression Predicted GO Biological Process 2018
Set type: genes predicted for the term from their co-expression with genes already linked to it

Genes (187):
tbc-16, trak-1, lfe-2, nca-2, dop-3, mec-1, avr-15, sng-1, mrp-1, kin-2, unc-103, trp-2, acy-3, ace-2, madd-4, tom-1, ncr-1, gpcp-1, gbb-2, frm-3, ras-1, unc-41, ptl-1, bug-1, twk-43,
ubc-17, flp-1, mgl-2, aex-6, tag-180, fbl-1, trp-1, camt-1, dgk-1, atgp-1, glr-5, mef-2, cccp-1, ccb-1, saeg-1, F10E7.9, nkb-3, lgc-58, jph-1, K02E10.7, glc-3, unc-104, npr-3, dop-2, egl-36,
gnrr-4, gcy-28, unc-10, scd-2, faah-1, tpa-1, syd-1, rbf-1, eat-4, dop-5, npr-28, pept-3, hda-4, exc-5, gtl-1, C01C4.3, cpna-5, unc-2, flp-7, rga-6, pde-4, fut-8, kin-1, pkc-1, plc-1,
flp-9, mec-4, kcc-2, egl-19, ceh-18, cca-1, gpa-3, clip-1, dop-1, cdk-14, jnk-1, tyra-3, pde-1, aat-5, tax-6, unc-7, cdka-1, twk-8, mec-18, ida-1, gbb-1, gar-2, rig-6, cab-1, klu-1,
unc-25, slo-1, sbt-1, unc-77, unc-80, ncx-4, snt-7, dlk-1, cha-1, pdfr-1, vhp-1, nhr-3, catp-7, egl-2, sad-1, unc-9, unc-49, twk-17, slo-2, daf-37, dyn-1, olrn-1, acy-4, sem-4, ceh-14,
abts-3, unc-14, kvs-1, lgc-56, unc-79, rab-3, gpa-7, unc-53, nlp-1, sol-1, unc-64, bar-1, mlk-1, trk-1, pde-6, lin-14, lgc-50, unc-13, rimb-1, lin-2, unc-36, zfh-2, nlg-1, egl-10, ckr-2,
cal-4, unc-43, jun-1, lin-18, tmc-1, amt-3, lite-1, lron-14, snt-4, dyc-1, nlp-14, F21D12.3, hlh-30, snt-5, ckk-1, nep-2, nhr-6, marc-5, egl-15, qui-1, hif-1, unc-17, snt-1, kin-29, daf-5,
acy-1, mec-9, mgl-3, unc-58, klu-2, gar-1, egl-8, unc-18, egl-21, unc-82, lgc-39, nac-3
